Kinase: MERTK (MER proto-oncogene, tyrosine kinase)
Species: Homo sapiens
Database: KEA3, Cheng.PPI library
Content: binding partners compiled by Cheng and colleagues

Interacting proteins (9):
BMPR2, GAS6, GRB2, IKBKG, ITGB5, LMO4, NEDD4L, TNK2, VAV1
